UDP-glucuronosyl/UDP-glucosyltransferase
Homo sapiens, Harmonizome dataset InterPro Predicted Protein Domain Annotations

Link: https://www.ebi.ac.uk/interpro/entry/IPR002213
Set type: protein domain
Association: protein-protein domain associations by sequence similarity to domain signatures
Measurement: association by computational motif search

Genes (21):
- UGT1A1 (UDP glucuronosyltransferase family 1 member A1)
- UGT1A10 (UDP glucuronosyltransferase family 1 member A10)
- UGT1A3 (UDP glucuronosyltransferase family 1 member A3)
- UGT1A4 (UDP glucuronosyltransferase family 1 member A4)
- UGT1A5 (UDP glucuronosyltransferase family 1 member A5)
- UGT1A6 (UDP glucuronosyltransferase family 1 member A6)
- UGT1A7 (UDP glucuronosyltransferase family 1 member A7)
- UGT1A8 (UDP glucuronosyltransferase family 1 member A8)
- UGT1A9 (UDP glucuronosyltransferase family 1 member A9)
- UGT2A1 (UDP glucuronosyltransferase family 2 member A1 complex locus)
- UGT2A3 (UDP glucuronosyltransferase family 2 member A3)
- UGT2B10 (UDP glucuronosyltransferase family 2 member B10)
- UGT2B11 (UDP glucuronosyltransferase family 2 member B11)
- UGT2B15 (UDP glucuronosyltransferase family 2 member B15)
- UGT2B17 (UDP glucuronosyltransferase family 2 member B17)
- UGT2B28 (UDP glucuronosyltransferase family 2 member B28)
- UGT2B4 (UDP glucuronosyltransferase family 2 member B4)
- UGT2B7 (UDP glucuronosyltransferase family 2 member B7)
- UGT3A1 (UDP glycosyltransferase family 3 member A1)
- UGT3A2 (UDP glycosyltransferase family 3 member A2)
- UGT8 (UDP glycosyltransferase 8)
